Organism: Dictyostelium discoideum
Source: Gene Ontology annotations
Aspect: molecular function
Evidence codes: IEA electronic annotation

Genes annotated directly (1):
- dus4l: enables, IEA

GO term: tRNA-dihydrouridine20a synthase activity
Catalysis of the reaction: a 5,6-dihydrouracil20a in tRNA + NAD(P) = H+ + a uracil20a in tRNA + NAD(P)H.
Identifier: GO:0102266
Parent terms: is a tRNA dihydrouridine synthase activity
